Organism: Homo sapiens
Source: Harmonizome dataset GeneRIF Biological Term Annotations
Set type: biological term
Association: gene-biological term associations from literature-supported statements describing functions of genes
Measurement: association by literature curation

Genes (8):
- APLNR (apelin receptor)
- BDKRB1 (bradykinin receptor B1)
- BDKRB2 (bradykinin receptor B2)
- CPB2 (carboxypeptidase B2)
- CPM (carboxypeptidase M)
- ERBB2 (erb-b2 receptor tyrosine kinase 2)
- GNA11 (G protein subunit alpha 11)
- NFKB1 (nuclear factor kappa B subunit 1)

Gene list: b1r
